# Exosome

Organism: Homo sapiens
Source: Harmonizome dataset CORUM Protein Complexes
Set type: protein complex
Association: protein-protein complex associations from curated complexes
Measurement: association by literature curation

Genes (11):
EXOSC10, EXOSC7, EXOSC1, EXOSC8, DIS3, EXOSC2, EXOSC6, EXOSC5, EXOSC3, EXOSC9, EXOSC4

Link: http://mips.helmholtz-muenchen.de/genre/proj/corum/complexdetails.html?id=788
